TMEM165 (Homo sapiens): relations recorded in curated interaction databases

TMEM165 interacts with ADCK2 (IntAct/BioGRID) [PMID 32707033]; AHSP (IntAct/BioGRID) [PMID 21988832]; AMFR (BioGRID) [PMID 32614325]; ANPEP (BioGRID) [PMID 34709727]; B3GALT4 (BioGRID) [PMID 33961781]; B3GAT1 (BioGRID) [PMID 34079125]; BRD8 (BioGRID) [PMID 31753913]; CALU (BioGRID) [PMID 22939629]; CCNF (BioGRID) [PMID 36114006]; CDC34 (BioGRID) [PMID 29564676]; CDK1 (IntAct/BioGRID) [PMID 26496610]; CDK2AP1 (IntAct/BioGRID) [PMID 26496610]; CFTR (IntAct/BioGRID) [PMID 26618866, 36012204]; CLEC16A (BioGRID) [PMID 36538041]; CLPP (BioGRID) [PMID 32628020]; CLUAP1 (BioGRID) [PMID 29615496]; CNOT2 (IntAct/BioGRID) [PMID 26496610]; COQ8B (IntAct/BioGRID) [PMID 32707033]; COX4I1 (BioGRID) [PMID 34079125]; CUL3 (IntAct/BioGRID) [PMID 21145461, 35563538]; CYB5B (BioGRID) [PMID 31536960]; DPP4 (BioGRID) [PMID 34709727]; DUSP7 (BioGRID) [PMID 28675297]; EBAG9 (BioGRID) [PMID 34079125]; EGLN3 (BioGRID) [PMID 26972000].
TMEM165 interacts with ELOVL5 (BioGRID) [PMID 34079125]; ERRFI1 (BioGRID) [PMID 20351267]; ESR2 (BioGRID) [PMID 29509190]; FAM20C (BioGRID) [PMID 32149426]; FFAR1 (BioGRID) [PMID 33961781]; GJD3 (BioGRID) [PMID 34079125]; GORASP2 (BioGRID) [PMID 35271311]; GPATCH8 (IntAct/BioGRID) [PMID 26496610]; GPR107 (BioGRID) [PMID 35271311]; GPR182 (BioGRID) [PMID 33961781]; HRAS (IntAct/BioGRID) [PMID 30194290]; IFT27 (IntAct) [PMID 27173435]; ILK (IntAct/BioGRID) [PMID 32707033]; IRAK1 (IntAct/BioGRID) [PMID 32707033]; KRAS (IntAct/BioGRID) [PMID 30194290]; LMBR1L (BioGRID) [PMID 31073040]; MAPK6 (IntAct/BioGRID) [PMID 26972000]; MTHFD1 (BioGRID) [PMID 22939629]; NIN (BioGRID) [PMID 28718761]; NMRAL1 (BioGRID) [PMID 31796584]; NR2C2 (BioGRID) [PMID 30463901]; NR3C1 (BioGRID) [PMID 31182584]; NRAS (IntAct/BioGRID) [PMID 30194290]; NRBP2 (IntAct/BioGRID) [PMID 32707033]; OTUD1 (BioGRID) [PMID 35941131].
TMEM165 interacts with PDE2A (BioGRID) [PMID 33087821]; PHB1 (BioGRID) [PMID 27025967]; PLEKHA4 (BioGRID) [PMID 31091453]; POMK (IntAct/BioGRID) [PMID 32707033]; PRDM16 (BioGRID) [PMID 30462309]; PROM1 (IntAct) [PMID 23084749]; PTPRH (BioGRID) [PMID 28675297]; RAB2A (BioGRID) [PMID 34079125]; RAB5C (BioGRID) [PMID 34079125]; REL (IntAct/BioGRID) [PMID 21988832]; RIGI (BioGRID) [PMID 32513696]; RNF139 (BioGRID) [PMID 32614325]; RNF4 (BioGRID) [PMID 29180619]; RPLP1 (BioGRID) [PMID 22939629]; RPS26 (BioGRID) [PMID 22939629]; SDC3 (BioGRID) [PMID 28675297]; SLC1A1 (BioGRID) [PMID 33961781]; SLC35E1 (BioGRID) [PMID 35271311]; SLC38A1 (IntAct) [PMID 25561175]; SMC3 (IntAct/BioGRID) [PMID 26496610]; SMC6 (IntAct/BioGRID) [PMID 26496610]; SPPL2B (BioGRID) [PMID 33961781]; SPRTN (BioGRID) [PMID 33567341]; STX5 (BioGRID) [PMID 35271311]; STYK1 (IntAct/BioGRID) [PMID 32707033].
TMEM165 interacts with TGOLN2 (BioGRID) [PMID 35696571]; TIPARP (BioGRID) [PMID 35439318]; TMEM41B (BioGRID) [PMID 30352685]; TMPRSS11B (BioGRID) [PMID 34709727]; TP53 (BioGRID) [PMID 32807901]; TRIM25 (BioGRID) [PMID 29117863]; TRIM66 (BioGRID) [PMID 31753913]; TRIM67 (BioGRID) [PMID 36215168]; UBXN8 (BioGRID) [PMID 26389662]; USP43 (IntAct/BioGRID) [PMID 26496610]; VIRMA (BioGRID) [PMID 29507755]; VSIG1 (BioGRID) [PMID 33961781]; ZRANB1 (BioGRID) [PMID 35944360].